Set: PMC4454399-cas0105-1384-sd1.pdf-55-PURB PURB
Species: Homo sapiens
Database: Enrichr library Rummagene transcription factors
Study: PMC4454399
Set type: gene sets mined from supplementary tables of open-access papers
Resource: https://rummagene.com/

Genes (38):
- PXDN (peroxidasin)
- PYGB (glycogen phosphorylase B)
- PYGL (glycogen phosphorylase L)
- PZP (PZP alpha-2-macroglobulin like)
- QDPR (quinoid dihydropteridine reductase)
- QPCT (glutaminyl-peptide cyclotransferase)
- QPCTL (glutaminyl-peptide cyclotransferase like)
- QPRT (quinolinate phosphoribosyltransferase)
- QSOX1 (quiescin sulfhydryl oxidase 1)
- RAB10 (RAB10, member RAS oncogene family)
- RAB11A (RAB11A, member RAS oncogene family)
- RAB11B (RAB11B, member RAS oncogene family)
- RAB13 (RAB13, member RAS oncogene family)
- RAB14 (RAB14, member RAS oncogene family)
- RAB15 (RAB15, member RAS oncogene family)
- RAB17 (RAB17, member RAS oncogene family)
- RAB18 (RAB18, member RAS oncogene family)
- RAB19 (RAB19, member RAS oncogene family)
- RAB1A (RAB1A, member RAS oncogene family)
- RAB1B (RAB1B, member RAS oncogene family)
- RAB1C (RAB1C, member RAS oncogene family (pseudogene))
- RAB21 (RAB21, member RAS oncogene family)
- RAB22A (RAB22A, member RAS oncogene family)
- RAB25 (RAB25, member RAS oncogene family)
- RAB27A (RAB27A, member RAS oncogene family)
- RAB27B (RAB27B, member RAS oncogene family)
- RAB2A (RAB2A, member RAS oncogene family)
- RAB31 (RAB31, member RAS oncogene family)
- RAB33B (RAB33B, member RAS oncogene family)
- RAB34 (RAB34, member RAS oncogene family)
- RAB35 (RAB35, member RAS oncogene family)
- RAB39B (RAB39B, member RAS oncogene family)
- RAB3A (RAB3A, member RAS oncogene family)
- RAB3B (RAB3B, member RAS oncogene family)
- RAB3D (RAB3D, member RAS oncogene family)
- RAB3GAP1 (RAB3 GTPase activating protein catalytic subunit 1)
- RAB43 (RAB43, member RAS oncogene family)
- RAB4A (RAB4A, member RAS oncogene family)
